Organism: Drosophila melanogaster
Source: ChIP-Atlas target genes
Method: ChIP-seq peaks within 1 kb of the transcription start site, averaged over public experiments; at most 1,000 genes are listed

Genes ranked by mean peak score (82):
His2B:CG33876 His2B:CG33874 His2B:CG33872 His2A:CG33859 His2A:CG33856 His2A:CG33853 His4:CG33909 His4:CG33905 His4:CG33903 His4:CG33901 His4:CG33889 His4:CG33887 His4:CG33885 His4:CG33883 His4:CG31611 His3:CG33866 His3:CG33863 His3:CG33860 His3:CG33857 His3:CG33854 His3:CG33851 His3:CG33848 His3:CG33845 His3:CG33842 His3:CG33839
His3:CG33836 His3:CG33833 His3:CG33830 His3:CG33827 His3:CG33824 His3:CG33821 His3:CG33818 His3:CG33815 His3:CG33812 His3:CG33809 His3:CG33806 His3:CG33803 His3:CG31613 ORY His1:CG33813 His1:CG31617 His1:CG33864 His1:CG33852 His1:CG33849 His1:CG33846 His1:CG33843 His1:CG33840 His1:CG33837 His1:CG33807 His1:CG33804
His1:CG33801 Snx27 nanos CG11779 tej Nrg TER94 nmo Pop4 Mob2 His4:CG33899 His4:CG33897 His4:CG33895 His4:CG33893 His4:CG33891 His2B:CG33904 His2B:CG33898 His2B:CG33896 His2B:CG33894 His2B:CG33892 His2B:CG33890 His2B:CG33868 His2A:CG33829 His2A:CG33826 His2A:CG33823
His2A:CG33820 His2A:CG33817 His2A:CG33814 His2A:CG33808 His2A:CG31618 Tlk Rala

Factor: term (terminus)
